# positive regulation of DNA N-glycosylase activity (GO:1902546)

Organism: Homo sapiens
Source: miEAA, GO Annotations indirect mature

microRNAs (27):
hsa-let-7c-3p, hsa-miR-4282, hsa-miR-6856-5p, hsa-let-7g-3p, hsa-miR-15b-5p, hsa-miR-106b-3p, hsa-miR-6758-5p, hsa-miR-324-3p, hsa-miR-16-5p, hsa-miR-590-3p, hsa-miR-493-5p, hsa-miR-4477a, hsa-miR-548m, hsa-miR-30c-5p, hsa-miR-331-3p, hsa-miR-4711-3p, hsa-miR-1303, hsa-miR-615-3p, hsa-miR-6844, hsa-miR-193b-3p, hsa-miR-182-5p, hsa-miR-196b-3p, hsa-let-7a-2-3p, hsa-miR-6830-3p, hsa-miR-511-5p,
hsa-miR-30e-3p, hsa-miR-592
